# INPP5D

Organism: Homo sapiens
Source: Harmonizome dataset MSigDB Cancer Gene Co-expression Modules
Set type: co-expressed gene
Association: gene-gene associations by co-expression of genes across collections of microarray samples
Measurement: gene expression by microarray or RNA-seq

inositol polyphosphate-5-phosphatase, 145kDa. This gene is a member of the inositol polyphosphate-5-phosphatase (INPP5) family and encodes a protein with an N-terminal SH2 domain, an inositol phosphatase domain, and two C-terminal protein interaction domains. Expression of this protein is restricted to hematopoietic cells where its movement from the cytosol to the plasma membrane is mediated by tyrosine phosphorylation. At the plasma membrane, the protein hydrolyzes the 5' phosphate from phosphatidylinositol (3,4,5)-trisphosphate and inositol-1,3,4,5-tetrakisphosphate, thereby affecting multiple signaling pathways. The protein is also partly localized to the nucleus, where it may be involved in nuclear inositol phosphate signaling processes. Overall, the protein functions as a negative regulator of myeloid cell proliferation and survival. Mutations in this gene are associated with defects and cancers of the immune system. Alternative splicing of this gene results in multiple transcript variants. [provided by RefSeq, Feb 2014] (NCBI Entrez Gene Database, 3635)

Genes (43):
ACTR3, ARF6, ARHGDIB, CBFB, CD48, CD53, CDV3, CORO1A, CSK, CSNK1G2, CYBC1, CYTIP, ELF4, GRK6, HCLS1, HLA-A, HLA-B, HLA-C, HLA-E, HLA-F, HLA-G, IFI16, INPP5D, KDM5A, LAPTM5,
MFNG, PHF11, PSD4, PSMB10, PSMB8, PSME1, RAC2, RAP1B, RNF4, SASH3, SIPA1, STAT6, STK10, TAP1, TAPBP, VAV1, WAS, WIPF1

Link: http://www.broadinstitute.org/gsea/msigdb/cards/GNF2_INPP5D
